Organism: Homo sapiens
Source: Enrichr
Each entry lists genes read from a pathway figure of a published paper.

PMC7199609 F2: GAN, PIR, CGAS, BRAF, MLKL
PMC7037725 F1: RAB1B, GOLPH3, STAT3, MYO18A, EGFR, PITPNC1, JAK2
PMC7926305 F5: RAP1B, RRAS, MAPK1, CP, MAPK14
PMC7341904 F1: RET, CD28, CTLA4, BRAF, SSTR2, MTOR
PMC7028010 F1: XBP1, STAT3, TXNIP, ATF6, EIF2A, ATF4
PMC7432591 F2: SMAD3, CRP, SMAD2, SMAD4, STAT3, IGF1, MTOR
PMC7744297 F2: CRKL, CDK5, DOK7, LRP4, CRK, MUSK
PMC6929077 F1: NNMT, NAMPT, QPRT, NRK, NAPRT, NADK
PMC7247696 F1: MYD88, TRAF6, IRF3, IRAK1, TIRAP, TRAF3, IRAK4, TLR4
PMC7958998 F2: BMPR2, SMAD5, SMAD4, SMAD1, CAV1, KCNK3
PMC5793760 F4: SMAD3, SMAD2, BMPR2, SMAD5, SMAD4, SMAD1
PMC7330533 F2: TGFB1, CASP8, CASP9, CASP3, TNF, NFKB1
PMC7955704 F2: ERBB4, CDK6, PIK3CA, MET, KRAS, EGFR
PMC7784492 F3: CDK6, STAT3, CDK4, CDK2, NF1, PTEN, FGFR4
PMC6368395 F3: ATF3, STAT3, HGF, MAK, IL6R
PMC7305134 F3: JAG1, APC, WIF1, SMO, SUFU, TCF7, PTCH1, GLI1
PMC7150862 F8: MAVS, TBK1, TRAF6, IRF3, TRIM25, TRAF3
PMC2657775 F7: SMAD2, DAXX, SMAD4, IFNG, NODAL
PMC7898466 F1: POLE, POLN, POLK, REV1, POLG, POLI
PMC6997863 F1: APP, ABCA1, LRP1, APOE, TYR
PMC7709628 F2: INS2, INSR, FGF21, IGF1, INS, MTOR, IGF1R
PMC6895267 F9: MORC2A, NAT10, PARP1, XRCC1, MORC2, CHFR
PMC7217141 F2: SMAD3, SMAD2, TIMP1, FBN1, MYLK, PRKG1
PMC3639655 F4: SMAD3, SMAD2, SMAD4, CDK4, E2F1, MYC, CDK2, MDM2
PMC7064791 F1: CXCL10, CXCL11, COIL, SRC, CXCL9, MAK, CAMP
PMC8025646 F1: SIRPA, CD47, MERTK, GAS6, TREM2, C3
PMC7966997 SF1: ME2, APOE, MAFK, EGFR, RAG2
PMC7847636 F3: WNT6, DPAGT1, WNT3A, CDH1, WNT5A, LRP6, LRP5, CTHRC1
PMC8070467 F2: EGF, PPARA, IGF1, HIF1A, MTOR
PMC3156870 F1: PDGFRB, AKT3, PTEN, BMF, BRAF, IGF1R
PMC7241336 F1: UCK2, CAD, UMPS, CDA, CMPK1
PMC3580541 F5: AR, IK, TRA, TRAF5, TRAF6, TRAF2
PMC7744508 F1: EDA, GCA, HPR, AGT, TKT, GPI
PMC4352427 F1: TRADD, BCL2, BAX, TRAF2, BOK
PMC7912342 F4: TBK1, IRF3, FADD, TRAF3, IRF7
PMC3654375 F1a: RHOA, ERBB2, SEMA4D, RAC1, RND1
PMC7097117 F4: HERC6, HERC5, SARS1, TRIM25, ISG15, USP18
PMC3638770 F4: BAD, BAX, ATM, FADD, BID
PMC6304934 F7: APC, TSC2, ULK1, TSC1, FSIP1, MTOR, ATG13
PMC7494970 F2: ACE2, ADAM17, NOX4, NOX5, ICAM1

Collection: PFOCR Pathways 2023
